Organism: Homo sapiens
Source: Harmonizome dataset GO Cellular Component Annotations 2023
Set type: cellular component
Association: gene-cellular component associations from curated gene annotations
Measurement: association by literature curation

Genes (106):
BBIP1 SSTR3 TMEM67 PODXL AQP1 DRD1 ITGB3 SLC28A2 SLC5A1 RHO CNGA4 ARF6 PEX19 TTC8 TCTN2 GAP43 SLC17A4 GPR157 SYTL1 PALM FSCN1 EFCAB7 SLC28A1 AQP8 ATP1B2
SLC75A1 NHERF1 B4GALT1 CNGA2 SLC3A1 SYNE2 PLEKHO1 SMO SLC22A5 CDHR5 SLC34A1 SLC6A6 ITGAV UTRN SHANK3 CDHR2 GPR161 TMEM17 SLC28A3 DRD2 PDZK1 LIMA1 CNGB1 SLC20A2 FSCN3
SLC34A2 PDPN SLC22A12 TBC1D10C PLB1 CD36 DMD CA4 CUBN SLC17A3 CASK SLC26A6 ABCG2 BBS9 PKD1 PTCH1 SHANK2 DRD5 BBS4 ARL13B DMTN ANTXR1 TMEM231 ATP6V0A4 BBS5
SLC34A3 SLC26A4 SLC6A19 SCNN1A BBS2 BBS1 SLC7A9 ARL13A MOSMO SEPTIN2 TCTN3 SLC7A5 ITLN1 ACE2 SLC12A2 EVC SLC9A3 ABCD1 EVC2 GNA12 SLC11A2 SLC7A8 CYBRD1 HHIP ADCY3
BBS7 LRP2 SLC38A4 GNA13 ITGA3 RAB35

Gene set: cell projection membrane
The portion of the plasma membrane surrounding a cell surface projection. (Gene Ontology, GO_0031253)
Link: http://amigo.geneontology.org/amigo/term/GO:0031253
